error-prone translesion synthesis (GO:0042276)
Saccharomyces cerevisiae, YeastEnrichr library GO Biological Process 2018

Set type: genes annotated to a Gene Ontology biological process

Genes (12):
- DLS1 (Dls1p)
- DPB2 (DNA polymerase epsilon noncatalytic subunit)
- DPB3 (DNA polymerase epsilon noncatalytic subunit)
- DPB4 (DNA polymerase epsilon noncatalytic subunit)
- POL2 (DNA polymerase epsilon catalytic subunit)
- RAD18 (E3 ubiquitin-protein ligase RAD18)
- RAD30 (DNA-directed DNA polymerase eta)
- RAD5 (DNA helicase RAD5)
- RAD6 (E2 ubiquitin-conjugating protein RAD6)
- REV1 (deoxycytidyl transferase)
- REV3 (DNA-directed DNA polymerase)
- REV7 (Rev7p)
